heart development
Danio rerio, Gene Ontology annotations

The process whose specific outcome is the progression of the heart over time, from its formation to the mature structure. The heart is a hollow, muscular organ, which, by contracting rhythmically, keeps up the circulation of the blood.

Identifier: GO:0007507
Parent terms: is a animal organ development; part of circulatory system development
Child terms with annotated genes: heart morphogenesis (168); endocardium development (13); heart valve development (30); endocardial cushion development (6); cardiac chamber development (33); larval heart development (1); adult heart development (3); embryonic heart tube development (119); cardiocyte differentiation (58); atrioventricular canal development (13); cardiac muscle tissue development (77); pericardium development (2); heart growth (13); cell migration involved in heart development (12); coronary vasculature development (7); cell surface receptor signaling pathway involved in heart development (1); determination of heart left/right asymmetry (139); cardiac jelly development (4)
Aspect: biological process
Evidence codes: IBA biological aspect of ancestor; IDA direct assay; IEA electronic annotation; IEP expression pattern; IGI genetic interaction; IMP mutant phenotype; ISS sequence or structural similarity

Genes annotated directly (165):
- pkd2: involved in, IMP PMID:23376035
- igf1ra: acts upstream of or within, IMP PMID:16705083
- atg7: acts upstream of or within, IMP PMID:24441423
- esco2: acts upstream of or within, IMP PMID:19652097
- ninj1: acts upstream of or within, IMP PMID:31091274
- apela: involved in, IMP PMID:24316148; IEA
- jupa: acts upstream of or within, IMP PMID:19101534
- maml3: acts upstream of or within, IMP PMID:36574072
- nckap1: acts upstream of or within, IMP PMID:32368696
- setd5: acts upstream of or within, IMP PMID:25533962
- cul3a: acts upstream of or within, IMP PMID:32368696
- ldb3a: acts upstream of or within, IMP PMID:16982050
- wdr11: involved in, ISS
- pdcd10b: acts upstream of or within, IGI with ZFIN:ZDB-MRPHLNO-101014-13, ZFIN:ZDB-MRPHLNO-101014-15 PMID:20592472
- nuf2: acts upstream of or within, IMP PMID:19652097
- pkn2a: acts upstream of or within, IMP PMID:25533962
- mib1: acts upstream of or within, IMP PMID:23314057
- wdr62 (WD repeat domain 62): acts upstream of or within, IMP PMID:35808830
- atoh8: acts upstream of or within, IGI with ZFIN:ZDB-MRPHLNO-051128-1, ZFIN:ZDB-MRPHLNO-170314-2 PMID:23836893; IGI with ZFIN:ZDB-MRPHLNO-081114-1, ZFIN:ZDB-MRPHLNO-170314-2 PMID:23836893
- cav1: acts upstream of or within, IMP PMID:17550965
- ppm1kb: acts upstream of or within, IMP PMID:17374715
- becn1: acts upstream of or within, IMP PMID:24441423
- agap2: acts upstream of or within positive effect, IMP PMID:25739401
- rap1b: acts upstream of or within, IGI with ZFIN:ZDB-MRPHLNO-070519-1, ZFIN:ZDB-MRPHLNO-070519-3 PMID:23226434
- hdac1: acts upstream of or within, IGI with ZFIN:ZDB-GENO-240320-28 PMID:37711853
- kdm6al: acts upstream of or within, IMP PMID:25972376 | involved in, IBA
- cdca8: acts upstream of or within, IMP PMID:19652097
- nipbla: acts upstream of or within, IGI with ZFIN:ZDB-MRPHLNO-111201-1, ZFIN:ZDB-MRPHLNO-111201-3 PMID:22039349; IMP PMID:22039349
- pak1: acts upstream of or within, IMP PMID:24823378
- kdm6ba: acts upstream of or within, IGI with ZFIN:ZDB-GENO-180712-1 PMID:28372944; IGI with ZFIN:ZDB-GENO-180716-6 PMID:28372944 | involved in, IBA
- stk25b: acts upstream of or within, IGI with ZFIN:ZDB-MRPHLNO-101014-2, ZFIN:ZDB-MRPHLNO-101014-4, ZFIN:ZDB-MRPHLNO-101014-5 PMID:20592472
- rpa1: acts upstream of or within, IMP PMID:19652097
- get1: acts upstream of or within, IMP PMID:19652097
- grk5: acts upstream of or within, IMP PMID:25104355
- shha: acts upstream of or within, IMP PMID:28513431
- fn1a: acts upstream of or within, IMP PMID:9007241 | involved in, IBA
- iqgap2 (IQ motif containing GTPase activating protein 2): acts upstream of or within, IMP PMID:36574072
- eif3hb: acts upstream of or within, IMP PMID:20503360
- abraa: acts upstream of or within, IMP PMID:22815879
- aplnra: acts upstream of or within, IGI with aplnrb PMID:27077952 | involved in, IGI with aplnrb PMID:17336906; IBA
- nup62l: acts upstream of or within, IMP PMID:25605329
- smyd2a: acts upstream of or within, IGI with ZFIN:ZDB-MRPHLNO-120824-1, ZFIN:ZDB-MRPHLNO-120824-3 PMID:22241783; IGI with ZFIN:ZDB-MRPHLNO-120824-2, ZFIN:ZDB-MRPHLNO-120824-3 PMID:22241783; IGI with ZFIN:ZDB-MRPHLNO-120824-1, ZFIN:ZDB-MRPHLNO-120824-3 PMID:23047121; IGI with ZFIN:ZDB-MRPHLNO-120824-2, ZFIN:ZDB-MRPHLNO-120824-3 PMID:23047121; 1 more | involved in, IBA; IEA
- acd: acts upstream of or within, IMP PMID:21311760
- krit1 (KRIT1 ankyrin repeat containing): acts upstream of or within, IMP PMID:16873582; IMP PMID:23007647; IGI with ZFIN:ZDB-MRPHLNO-121102-1, ZFIN:ZDB-MRPHLNO-220309-1, ZFIN:ZDB-MRPHLNO-220309-2 PMID:25625206; IGI with ZFIN:ZDB-MRPHLNO-220309-1, ZFIN:ZDB-MRPHLNO-220309-3, ZFIN:ZDB-MRPHLNO-220309-4 PMID:25625206; 3 more
- map3k3: acts upstream of or within, IGI with ZFIN:ZDB-GENO-220727-1, ZFIN:ZDB-MRPHLNO-220309-5 PMID:25625206; IGI with ZFIN:ZDB-MRPHLNO-220309-1, ZFIN:ZDB-MRPHLNO-220309-5 PMID:25625206; IGI with ZFIN:ZDB-GENO-160218-8, ZFIN:ZDB-MRPHLNO-160205-1, ZFIN:ZDB-MRPHLNO-160205-3 PMID:26540726; IGI with ZFIN:ZDB-MRPHLNO-160205-1, ZFIN:ZDB-MRPHLNO-160205-3 PMID:26540726
- ndufb11: acts upstream of or within, IMP PMID:25921236
- actn2b: acts upstream of or within, IMP PMID:22253474
- kif20a: acts upstream of or within, IMP PMID:29357359
- mef2cb (myocyte enhancer factor 2cb): acts upstream of or within, IGI with ZFIN:ZDB-GENO-121116-9 PMID:22750409; IMP PMID:22750409 | involved in, IBA
- ruvbl2 (RuvB-like AAA ATPase 2): acts upstream of or within, IMP PMID:12464178
- cul4a: acts upstream of or within, IMP PMID:25274780
- prkci: acts upstream of or within, IMP PMID:19652097
- aplnrb (apelin receptor b): acts upstream of or within, IMP PMID:17336905; IMP PMID:17336906; IGI with aplnra PMID:27077952 | involved in, IMP PMID:17336905; IMP PMID:17336906; IMP PMID:24316148; IBA
- klf2a: acts upstream of or within, IGI with ZFIN:ZDB-MRPHLNO-121102-1, ZFIN:ZDB-MRPHLNO-220309-1, ZFIN:ZDB-MRPHLNO-220309-2 PMID:25625206
- mical2b: involved in, IMP PMID:24440334
- tbx1: involved in, ISS
- rttn: acts upstream of or within, IMP PMID:36970983
- paf1: involved in, IMP PMID:21338598
- tdgf1 (teratocarcinoma-derived growth factor 1): acts upstream of or within, IMP PMID:9053309
- tmem65: acts upstream of or within, IMP PMID:26403541
- wnt11f2: acts upstream of or within, IGI with ZFIN:ZDB-MRPHLNO-050318-1, ZFIN:ZDB-MRPHLNO-050318-3, ZFIN:ZDB-MRPHLNO-050318-4 PMID:15630025; IMP PMID:15630025
- slc2a12: acts upstream of or within, IMP PMID:25326603
- med12: acts upstream of or within, IMP PMID:9007241
- ptpn22: acts upstream of or within, IMP PMID:36574072
- celsr1a: acts upstream of or within, IGI with ZFIN:ZDB-MRPHLNO-200121-1, ZFIN:ZDB-MRPHLNO-200121-2 PMID:27756857
- nkx2-5: acts upstream of or within, IGI with ZFIN:ZDB-MRPHLNO-050527-2, ZFIN:ZDB-MRPHLNO-060407-3 PMID:21750034; IMP PMID:25536398; IMP PMID:29361575
- tek: acts upstream of or within, IGI with ZFIN:ZDB-GENO-110210-1, ZFIN:ZDB-MRPHLNO-110113-3 PMID:21045210
- sin3ab: acts upstream of or within, IMP PMID:37711853
- axin2: acts upstream of or within, IMP PMID:30760879
- brk1: acts upstream of or within, IMP PMID:32368696
- nipblb: acts upstream of or within, IGI with ZFIN:ZDB-MRPHLNO-111201-1, ZFIN:ZDB-MRPHLNO-111201-3 PMID:22039349
- wasf2 (WASP family member 2): acts upstream of or within, IMP PMID:32368696
- pkp2: acts upstream of or within, IMP PMID:23124967 | involved in, IBA
- kat2a: acts upstream of or within, IMP PMID:29174768 | involved in, IMP PMID:29174768; IEA
- thrab: acts upstream of or within, IMP PMID:32762296
- rad21a (RAD21 cohesin complex component a): acts upstream of or within, IMP PMID:26420840
- cyp19a1b: acts upstream of or within, IMP PMID:31692872
- med10: acts upstream of or within, IMP PMID:17208216
- eng: acts upstream of or within, IMP PMID:37264878
- fbln1: acts upstream of or within, IEP PMID:27747431
- gjd6: acts upstream of or within, IMP PMID:18337497
- gja1b: involved in, IEA; IBA
- raf1a: acts upstream of or within, IMP PMID:17603482
- apln: acts upstream of or within, IMP PMID:17336905; IMP PMID:17336906
- kmt2d: acts upstream of or within, IMP PMID:25972376; IMP PMID:31479440
- coa6: acts upstream of or within, IMP PMID:24549041
- atg5: acts upstream of or within, IMP PMID:24441423
- ajuba: acts upstream of or within, IMP PMID:22771034
- adgrg6: involved in, IDA PMID:25118328
- isl1a: involved in, ISS
- tab2 (TGF-beta activated kinase 1 (MAP3K7) binding protein 2): involved in, IMP PMID:20493459; IBA
- mef2aa: acts upstream of or within, IMP PMID:17367767
- stk24b: acts upstream of or within, IGI with ZFIN:ZDB-MRPHLNO-101014-2, ZFIN:ZDB-MRPHLNO-101014-4, ZFIN:ZDB-MRPHLNO-101014-5 PMID:20592472
- ccm2l: acts upstream of or within, IGI with ZFIN:ZDB-GENO-160218-8, ZFIN:ZDB-MRPHLNO-160205-1 PMID:26540726; IGI with ZFIN:ZDB-GENO-160218-8, ZFIN:ZDB-MRPHLNO-160205-1, ZFIN:ZDB-MRPHLNO-160205-3 PMID:26540726; IGI with ZFIN:ZDB-GENO-160218-9, ZFIN:ZDB-MRPHLNO-160205-1 PMID:26540726; IGI with ZFIN:ZDB-MRPHLNO-160205-1, ZFIN:ZDB-MRPHLNO-160205-3 PMID:26540726; 1 more
- dspb: acts upstream of or within, IGI with ZFIN:ZDB-GENO-241004-4 PMID:38057295 | involved in, IMP PMID:29522173; IEA
- mef2ca: acts upstream of or within, IGI with ZFIN:ZDB-MRPHLNO-060328-2, ZFIN:ZDB-MRPHLNO-091230-1 PMID:19204083; IGI with ZFIN:ZDB-GENO-121116-9 PMID:22750409 | involved in, IBA
- cfdp1: acts upstream of or within, IMP PMID:37566073
- fxr1: acts upstream of or within, IMP PMID:19648401
- dspa: acts upstream of or within, IGI with ZFIN:ZDB-GENO-241004-4 PMID:38057295 | involved in, IMP PMID:29522173; IEA
- ppp2r3a: acts upstream of or within, IMP PMID:27845735; IMP PMID:30481179
- smad6a: acts upstream of or within, IMP PMID:22247485
- wnt4: acts upstream of or within, IGI with ZFIN:ZDB-MRPHLNO-050318-1, ZFIN:ZDB-MRPHLNO-050318-3, ZFIN:ZDB-MRPHLNO-050318-4 PMID:15630025
- npas4l: acts upstream of or within, IMP PMID:17537802
- leo1: acts upstream of or within, IMP PMID:20178782
- adcy9a: acts upstream of or within, IMP PMID:32321550
- dsc2l: acts upstream of or within, IMP PMID:17186466 | involved in, IEA
- s1pr2: acts upstream of or within, IMP PMID:17537802
- klhl24a: acts upstream of or within, IMP PMID:30715372
- tal1: acts upstream of or within, IGI with ZFIN:ZDB-MRPHLNO-050527-2, ZFIN:ZDB-MRPHLNO-060407-3 PMID:21750034
- cyp26a1: acts upstream of or within, IGI with ZFIN:ZDB-MRPHLNO-131002-1, ZFIN:ZDB-MRPHLNO-131002-2, ZFIN:ZDB-MRPHLNO-131018-1 PMID:23990796; IMP PMID:23990796
- grk3: acts upstream of or within, IMP PMID:25104355
- tie1: acts upstream of or within, IGI with ZFIN:ZDB-GENO-110210-1, ZFIN:ZDB-MRPHLNO-110113-3 PMID:21045210
- smyd2b: acts upstream of or within, IGI with ZFIN:ZDB-MRPHLNO-120824-1, ZFIN:ZDB-MRPHLNO-120824-3 PMID:22241783; IGI with ZFIN:ZDB-MRPHLNO-120824-2, ZFIN:ZDB-MRPHLNO-120824-3 PMID:22241783; IGI with ZFIN:ZDB-MRPHLNO-120824-1, ZFIN:ZDB-MRPHLNO-120824-3 PMID:23047121; IGI with ZFIN:ZDB-MRPHLNO-120824-2, ZFIN:ZDB-MRPHLNO-120824-3 PMID:23047121 | involved in, IBA; IEA
- nxt2: acts upstream of or within, IMP PMID:15790397
- tbx20: acts upstream of or within, IEP PMID:10656766; IEP PMID:10906473; IMP PMID:27907103; IMP PMID:27940156 | involved in, IEA
- lrp2a: acts upstream of or within, IMP PMID:33006316
- hoxb5b: acts upstream of or within, IGI with ZFIN:ZDB-MRPHLNO-090908-4, ZFIN:ZDB-MRPHLNO-131018-1 PMID:23990796
- ruvbl1: acts upstream of or within, IMP PMID:12464178
- kras: acts upstream of or within, IMP PMID:22302539
- tbx5a: acts upstream of or within, IMP PMID:12223419; IMP PMID:18661250; IGI with ZFIN:ZDB-MRPHLNO-060328-2, ZFIN:ZDB-MRPHLNO-091230-1 PMID:19204083; IMP PMID:22776023; 7 more
- tcf7l1a: acts upstream of or within, IGI with ZFIN:ZDB-MRPHLNO-050308-11, ZFIN:ZDB-MRPHLNO-060705-5 PMID:23707897; IMP PMID:23707897 | involved in, IEA
- poc1b (POC1 centriolar protein B): acts upstream of or within, IMP PMID:26188096
- hey2: acts upstream of or within, IMP PMID:17715064
- rarab: acts upstream of or within, IGI with ZFIN:ZDB-MRPHLNO-090908-4, ZFIN:ZDB-MRPHLNO-131018-1 PMID:23990796; IGI with ZFIN:ZDB-MRPHLNO-131002-1, ZFIN:ZDB-MRPHLNO-131002-2, ZFIN:ZDB-MRPHLNO-131018-1 PMID:23990796; IMP PMID:23990796
- s1pr1 (sphingosine-1-phosphate receptor 1): acts upstream of or within, IGI with tbx5a PMID:29922649; IMP PMID:29922649
- zdhhc16a: involved in, ISS; IBA
- ift122: involved in, IMP PMID:20493458; IEA
- nfil3: acts upstream of or within, IMP PMID:20186462
- supt6h: acts upstream of or within, IMP PMID:19652097
- foxc1a: acts upstream of or within, IMP PMID:25724646; IMP PMID:29162723
- tafazzin: acts upstream of or within, IMP PMID:16794186
- crip2: acts upstream of or within, IMP PMID:24823359; IMP PMID:28138039
- chd7: acts upstream of or within, IMP PMID:28280001
- celsr1b: acts upstream of or within, IGI with ZFIN:ZDB-MRPHLNO-200121-1, ZFIN:ZDB-MRPHLNO-200121-2 PMID:27756857
- thraa: acts upstream of or within, IMP PMID:32762296
- syne1b (spectrin repeat containing, nuclear envelope 1b): acts upstream of or within, IMP PMID:28611029
- smyd3: acts upstream of or within, IMP PMID:21887258
- ezh2: acts upstream of or within, IMP PMID:27145952
- zfpm1: acts upstream of or within, IGI with ZFIN:ZDB-MRPHLNO-081114-1, ZFIN:ZDB-MRPHLNO-170314-2 PMID:23836893
- cftr: involved in, IMP PMID:32574800
- kdm6bb: acts upstream of or within, IGI with ZFIN:ZDB-GENO-180712-1 PMID:28372944; IGI with ZFIN:ZDB-GENO-180716-6 PMID:28372944 | involved in, IBA
- igf1rb: acts upstream of or within, IMP PMID:16705083
- sap130a: acts upstream of or within, IMP PMID:37711853
- nf1b: acts upstream of or within, IMP PMID:19966217
- stk25a: acts upstream of or within, IGI with ZFIN:ZDB-MRPHLNO-101014-13, ZFIN:ZDB-MRPHLNO-101014-5 PMID:20592472; IGI with ZFIN:ZDB-MRPHLNO-101014-2, ZFIN:ZDB-MRPHLNO-101014-4, ZFIN:ZDB-MRPHLNO-101014-5 PMID:20592472
- pabpc1a (poly(A) binding protein, cytoplasmic 1a): acts upstream of or within, IMP PMID:19652097
- popdc1: involved in, IMP PMID:26642364; IBA
- tbck: acts upstream of or within, IMP PMID:36574072
- hhex: acts upstream of or within, IMP PMID:14568547
- tcf7l1b (transcription factor 7 like 1b): acts upstream of or within, IGI with ZFIN:ZDB-MRPHLNO-050308-11, ZFIN:ZDB-MRPHLNO-060705-5 PMID:23707897; IMP PMID:23707897 | involved in, IEA
- kat2b: acts upstream of or within, IMP PMID:29174768 | involved in, IMP PMID:29174768; IEA
- hopx: acts upstream of or within, IMP PMID:12297045 | involved in, IBA
- pdcd10a: acts upstream of or within, IGI with ZFIN:ZDB-MRPHLNO-101014-13, ZFIN:ZDB-MRPHLNO-101014-15 PMID:20592472; IGI with ZFIN:ZDB-MRPHLNO-101014-13, ZFIN:ZDB-MRPHLNO-101014-5 PMID:20592472
- ccm2: acts upstream of or within, IMP PMID:16873582; IMP PMID:17623073; IMP PMID:19151727; IMP PMID:19542019; 6 more | involved in, IBA
- pdgfra: acts upstream of or within, IMP PMID:28167492
- heg1 (heart development protein with EGF like domains 1): acts upstream of or within, IMP PMID:14680629 | involved in, IBA
- igfbp2a: acts upstream of or within, IMP PMID:15618288
- masp1: acts upstream of or within, IMP PMID:28258200
- adap2: acts upstream of or within, IMP PMID:24711647
- csad: acts upstream of or within, IMP PMID:22907836
- ywhag1: acts upstream of or within, IMP PMID:20146355
- ankrd6b: acts upstream of or within, IMP PMID:17032765
- psd2: acts upstream of or within, IMP PMID:25533962
- cdh5: acts upstream of or within, IMP PMID:20098718
- nup54: acts upstream of or within, IMP PMID:25605329

Genes annotated directly: involved in, IBA (19):
acvrl1, gja1a, gja5a, hand2, kdm6a, nek8, pdlim2, pdlim3b, pdlim7, popdc2, smyd1a, smyd4, sox9a, tgfb1b, tgfb3, tgfb5, tgfbr2l, zdhhc16b, zfpm2a

Genes annotated directly: involved in, IEA (15):
fgfr1a, si:dkey-30c15.12, sall1b, sall3a, cdh2, tcf7l2, hspb12, dzip1, fgfr2, tcf7, sall1a, daw1, plecb, pleca, sall3b

Further genes annotated to more specific terms (231):
foxk2a, tmem87b, nppa, fhod3b, catip, cfap20, ube2ib, eif3ba, gdf3, pitx2, acvr1l, cmlc1, smad5, hmcn1, fat4, tcap, cep290, lrrc39, foxj1b, rock2a, gpr22a, llgl1, fer1l6, hace1, dnah6,
ttc12, alpk3b, synpo2la, smarce1, smarcc1a, prkd2, dnajb6b, piezo2a, bbs4, ttc8, sgcg, myh9b, srfa, gpc3, nrap, ofd1, mkks, tln1, cfap298, pdgfrb, gsk3ba, trpv4, synpo2lb, vdra, myocd,
sema3fb, rbm24b, nphp3, mstnb, alcama, glrx2, pbx2, adprhl1, vgll4b, hs3st1l1, pdgfaa, nphp4, smarca5, myl2b, notch1a, atp6v0d1, vcana, tead1a, hoxb1b, chrm3a, atp2a2a, dnah5l, ttc39c, plcb2, sap30l,
npr2, cenpf, sphk2, bmpr1ab, grk5l, man1a2, ep300b, npr1a, myh7, npr3, rargb, spaw, nexn, foxh1, dand5, cxxc5a, rbm24a, tbx2b, ttc4, apc, prss23, vangl2, dnmt3ba, ptch1, rhoua,
chrd, ogg1, dchs1a, mylk5, sema3d, odad3, mmd, nr2f1a, setd7, camk2g1, ccdc40, tead3a, npnta, skia, dpf3, hoxa1a, dnmt3bb.2, foxc1b, rangrf, nkd1, cep104, mbd3b, odad2, camk2a, rnf2,
ttc17, cald1b, rbp7a, setdb2, piezo1, vegfaa, pou6f1, adcy2a, pals1a, hmgcrb, bbs5, icam3, myo1d, tbx3a, cdx4, spns2, fermt2, fgf8a, invs, vcp, bag3, flna, ttc36, mixl1, ednrab,
kdrl, unc45b, tbx2a, cacnb2a, ptch2, foxk2b, tram1, ttn.1, yap1, snx10a, nr2f2, opa1, washc5, plxna3, mmp21, cc2d1a, odad4, rbpms2a, nppb, bmpr2a, cep162, hapln1a, tbxta, ndrg4, gja3,
smarcd3b, fhl1a, isl2b, rp2, sebox, itgb1a, acana, atp2a2b, scn12aa, itga4, sgcd, smad4a, mylk3, ubxn10, dnaaf11, nucleolin, arnt2, rbfox1l, rbfox2, pierce1, smo, fhod3a, dnah9, dnai1.1, gnptab,
septin15, cemip2, vdrb, ptpn21, cadm4, wtip, mylka, gon4lb, mybpc3, foxn4, klf1, ube2ia, shhb, myom3, dchs1b, obscna, mfng, foxj1a, gata2a, carmil3, ripply3, si:ch73-105b23.6, fbn3, alpk2, septin6,
meis1b, ltbp3, myh7l, adamts16, dnaaf1, apex1
